Gene list: Abnormal Stomach Epithelium Morphology MP:0000471
Species: Mus musculus
Database: Enrichr library MGI Mammalian Phenotype Level 4 2024
Set type: genes associated with a phenotype
Resource: http://www.informatics.jax.org/

Genes (10):
Erbb3, Gdf11, Grhl3, Kitl, Krt4, Runx3, Sharpin, Slc26a9, Slc4a2, TP63
